Transcription factor: IRF4 (interferon regulatory factor 4)
Species: Homo sapiens
Database: ChEA3 tissue library, liver
Content: genes co-expressed with the factor in samples of this tissue

Co-expressed genes (300):
TMEM163, SLC16A14, ZMYND15, SERHL2, TNRC6C, TTYH2, RP11-405A12.1, C9orf57, CALCA, C1QL1, CTD-2108O9.4, CHST8, ACKR3, SOX14, PAK3, ARPP21, MBOAT4, KCNK9, TMEM273, TAC1, CTH, MOS, GALNTL6, DLL1, TAFA5,
PRKACA, ARHGAP36, DNER, SLCO1C1, LYPD1, RASD1, SCGB1D2, SFMBT2, SLC26A9, HPD, FAM167A, CASTOR3P, REG1B, PAEP, OAT, C5AR2, ASPHD1, CRYM, NRG2, GABRB3, PLA2G2A, GLYATL1P4, SLC22A17, SLC10A6, REG1A,
CRCP, RP11-248B24.5, KLHL29, TLE6, UNC5D, C10orf90, ADGRG3, MAFK, GPT, POLR2C, HSPB6, PDE4B, TENT4A, PRAMEF14, CDIPT, FBXO25, CA5A, SDS, NOCT, DLL4, UMODL1, HNRNPA1P21, NPY5R, INSL4, TM4SF5,
GRAMD4, APOLD1, GHRH, AGA, PDE10A, NKX1-2, CYBA, PKD1L2, PLVAP, GLDN, PRAMEF32P, CXCL16, RP11-310A13.2, CSGALNACT1, ASS1, GLTPD2, RP1-59B16.1, HES4, SLC25A25, NOTCH4, ANKRD29, ADCY4, GNB5, RP11-15B24.5, MTMR9LP,
ADGRG5, MATCAP1, GREM2, RDH10, BBS2, FLT4, GOT1, ASL, FAM43A, PCDH12, KRT16P2, FZD10, CYP19A1, NANOGP7, RP11-98F19.1, KYNU, CLDN5, GPRIN3, RP11-404P21.9, PDX1, TOB1, GK, MTMR7, WDR91, RP11-927P21.9,
KCNF1, VPS9D1, PCK1, KANK3, SIK1, GABRD, NR4A2, MTCO3P5, NTS, BABAM2, EVA1C, CYP21A2, WDR13, NANOGNBP1, PIGA, RAP1GAP, TNFRSF1B, ITGA7, NOL3, AC007325.2, DIPK2B, EXOC3L2, HSPA4L, DYSF, NPY1R,
DIP2C-AS1, FOXC2, PDE4D, FCHO1, PLXDC1, KRT86, TYMP, ADSS1, MROH1, IL17D, AC098828.3, C8G, GPR4, ARHGEF15, MZB1, PDE1C, AS3MT, MED9, KNDC1, RP11-299H22.3, GGT1, PRODH, SLC5A4, BTNL9, CIDEA,
RPS6KA2, NR4A1, IL20, ARG2, LPCAT1, FOXQ1, RAPGEF3, METRN, SOX18, SFRP2, OSBPL9, WNT1, AMFR, EXOC3L1, DASS-397D15.4, GCNT1P4, COQ9, RAMP1, SLC17A9, BTF3P4, DNAAF1, MSRB1, GABRA5, PDE3A, SEMA5B,
DOCK5, SH2D3C, RND1, AC013444.1, CATSPERB, VPS4A, CBX8, RP11-70K10.2, DCLK2, TGIF1, AK8, AC255361.1, BCL2L10, RRP7BP, TGFBR1, PCSK1, CYP21A1P, STRC, RP11-299H22.4, CCDC88C, GNPTG, OLFML2B, SLC5A6, SLCO2A1, THY1,
PAM16, RBP4, USHBP1, FXYD2, AC007326.9, TMEM202, KL, SLC33A2, NQO2, PILRB, LMX1A, SLC7A2, MYH4, TGM3, MTCO2P5, TRIM8, EBF1, ZNF703, CRP, FZD8, TRAP1, CFAP144P1, RP11-927P21.4, AC068533.7, RIMBP2,
SIK2, RP11-524C21.1, GDA, CYYR1, MCF2L, HSF4, C1QTNF5, KRT87P, TMEM161A, EFNA1, BCL3, POLR3GP1, LIMK2, TCF25, TESC, UBALD1, TMEM255B, HIGD1B, QTRT1, LBP, SLC43A1, GJA4, KCNC2, RPRML, FAM78B,
FBXW5, RP11-779O18.4, PLIN5, KCNJ8, BCL6B, OTOG, PRAMEF13, RP11-231C14.4, PSME3IP1, MRAP2, ARRB2, TAMALIN, SCN4B, EREG, CRIP3, HSD17B2, NAPA, RP11-669M2.2, DACT2, PRKG2, SS18L1, SPRY1, COL15A1, TMOD1, PER1
